# neutrophil migration

Organism: Danio rerio
Source: FishEnrichr library Phenotype GeneRIF
Set type: genes linked to the term through PubMed papers that mention both

Genes (9):
cxcl8b.1 cxcr2 dre-mir-722 gnb1a nr4a2b nr4a3 per1b per2 rac2
